microRNA set: regulation of presynaptic dense core granule exocytosis (GO:0099161)
Species: Rattus norvegicus
Database: miEAA, GO Annotations indirect mature

microRNAs (3):
- rno-miR-30a-5p
- rno-miR-30e-5p
- rno-miR-292-5p
